# Slc35f6

Organism: Mus musculus
Source: miEAA, NPInter precursor

microRNAs (4):
mmu-mir-148a, mmu-mir-148b, mmu-mir-152, mmu-mir-223
